INO80E (Homo sapiens): relations recorded in curated interaction databases

INO80E interacts with ACTL6A (IntAct/BioGRID/HPRD) [PMID 16230350, 17721549, 18922472, 21303910]; ACTR5 (IntAct/BioGRID/HPRD) [PMID 16230350, 17721549, 18922472, 21303910, 26344197, 26496610 and 1 more]; ACTR6 (HPRD) [PMID 16230350]; ACTR8 (IntAct/BioGRID/HPRD) [PMID 16230350, 17721549, 18922472, 21303910, 24981860, 33961781]; ADRM1 (IntAct) [PMID 18922472]; APPL1 (IntAct/BioGRID) [PMID 25814554]; ARK2N (BioGRID) [PMID 33961781]; BCL7A (IntAct/BioGRID) [PMID 28514442, 33961781]; BRD2 (BioGRID) [PMID 31753913]; BRD3 (BioGRID) [PMID 31753913]; BRD8 (HPRD) [PMID 16230350]; CCNDBP1 (IntAct/BioGRID) [PMID 26186194, 28514442, 33961781]; CD2AP (BioGRID) [PMID 33961781]; CDC23 (IntAct/BioGRID) [PMID 32296183]; CIBAR2 (BioGRID) [PMID 33961781]; CRK (IntAct/BioGRID) [PMID 25814554]; CSNK2B (BioGRID) [PMID 35271311]; DMAP1 (HPRD) [PMID 16230350]; EP400 (HPRD) [PMID 16230350]; EPC1 (HPRD) [PMID 16230350]; EPS15 (BioGRID) [PMID 33961781]; ESR1 (IntAct/BioGRID) [PMID 31527615]; EXTL3 (BioGRID) [PMID 33961781]; FAM124A (IntAct/BioGRID) [PMID 25416956]; FAM161A (IntAct/BioGRID) [PMID 32296183].
INO80E interacts with GEM (IntAct/BioGRID) [PMID 25416956, 32296183]; GTF2I (BioGRID) [PMID 24981860]; H4C1 (BioGRID) [PMID 30804502]; H4C11 (BioGRID) [PMID 30804502]; H4C12 (BioGRID) [PMID 30804502]; H4C13 (BioGRID) [PMID 30804502]; H4C14 (BioGRID) [PMID 30804502]; H4C15 (BioGRID) [PMID 30804502]; H4C16 (BioGRID) [PMID 30804502]; H4C2 (BioGRID) [PMID 30804502]; H4C3 (BioGRID) [PMID 30804502]; H4C4 (BioGRID) [PMID 30804502]; H4C5 (BioGRID) [PMID 30804502]; H4C6 (BioGRID) [PMID 30804502]; H4C8 (BioGRID) [PMID 30804502]; H4C9 (BioGRID) [PMID 30804502]; HTT (IntAct) [PMID 32814053]; IKBKG (BioGRID) [PMID 21988832]; ING3 (HPRD) [PMID 16230350]; INO80 (IntAct/BioGRID) [PMID 16230350, 17721549, 18922472, 21303910, 24981860, 26344197 and 1 more]; INO80B (IntAct/BioGRID/HPRD) [PMID 16230350, 17721549, 18922472, 21303910, 33961781]; INO80C (IntAct/BioGRID/HPRD) [PMID 16230350, 17721549, 18922472, 21303910, 33961781]; INO80D (IntAct/BioGRID/HPRD) [PMID 16230350, 17721549, 18922472, 21303910, 24981860, 33961781]; KANSL2 (BioGRID) [PMID 33961781]; KAT5 (HPRD) [PMID 16230350].
INO80E interacts with KBTBD6 (BioGRID) [PMID 33961781]; KBTBD7 (BioGRID) [PMID 33961781]; KLHL9 (BioGRID) [PMID 33961781]; KPNA2 (IntAct/BioGRID) [PMID 25416956]; LNX1 (IntAct/BioGRID) [PMID 32296183]; LRRC46 (BioGRID) [PMID 26186194, 33961781]; MAB21L3 (IntAct/BioGRID) [PMID 32296183]; MCRS1 (IntAct/BioGRID/HPRD) [PMID 16230350, 17721549, 18922472, 21303910, 24981860, 32296183 and 1 more]; MEAF6 (HPRD) [PMID 16230350]; MORF4L1 (HPRD) [PMID 16230350]; MORF4L2 (HPRD) [PMID 16230350]; MORN4 (IntAct/BioGRID) [PMID 25416956]; MRGBP (HPRD) [PMID 16230350]; NFRKB (IntAct/BioGRID/HPRD) [PMID 16230350, 17721549, 18922472, 21303910, 24981860, 26344197 and 1 more]; NHLH1 (BioGRID) [PMID 21988832]; OSBPL1A (BioGRID) [PMID 33961781]; PHF19 (IntAct/BioGRID) [PMID 32296183]; PICK1 (IntAct/BioGRID) [PMID 32296183]; PIN1 (IntAct/BioGRID) [PMID 32296183]; PRKAA1 (IntAct/BioGRID) [PMID 25416956]; PSMA1 (IntAct/BioGRID) [PMID 25416956]; RAF1 (BioGRID) [PMID 36244648]; RAMP2 (HPRD) [PMID 16230350]; RP9 (BioGRID) [PMID 33961781]; RUVBL1 (IntAct/BioGRID/HPRD) [PMID 16230350, 17721549, 18922472, 21303910, 27939641, 28514442 and 1 more].
INO80E interacts with RUVBL2 (IntAct/BioGRID/HPRD) [PMID 16230350, 17643375, 17721549, 18922472, 21303910, 28514442 and 1 more]; S100A2 (BioGRID) [PMID 33961781]; S100P (BioGRID) [PMID 33961781]; SDCBP (IntAct/BioGRID) [PMID 25416956, 32296183]; SRCAP (HPRD) [PMID 16230350]; STAU1 (BioGRID) [PMID 36232890]; STK11 (BioGRID) [PMID 33961781]; TBRG1 (BioGRID) [PMID 25416956]; TCF3 (BioGRID) [PMID 17721549]; TEFM (BioGRID) [PMID 33961781]; TFAP4 (BioGRID) [PMID 19505873]; TFPT (IntAct/BioGRID) [PMID 16230350, 17721549, 18922472, 21303910, 24981860, 33961781]; TLE5 (IntAct/BioGRID) [PMID 32296183]; TNFAIP8 (IntAct/BioGRID) [PMID 25416956]; TROAP (HPRD) [PMID 16230350]; TRRAP (HPRD) [PMID 16230350]; UBE2O (BioGRID) [PMID 33961781, 36273042]; UCHL5 (IntAct/BioGRID) [PMID 17721549, 18922472, 19615732, 21303910, 24981860, 26186194 and 2 more]; VANGL1 (BioGRID) [PMID 33961781]; VPS72 (BioGRID/HPRD) [PMID 16230350, 33961781]; YEATS4 (HPRD) [PMID 16230350]; YY1 (IntAct/BioGRID) [PMID 17721549, 18922472, 21303910, 24981860, 27705803, 27939641 and 2 more]; YY1AP1 (IntAct) [PMID 27939641]; ZBTB48 (BioGRID) [PMID 33961781]; ZCCHC10 (BioGRID) [PMID 33961781].
INO80E interacts with ZNHIT1 (HPRD) [PMID 16230350].
INO80E is in a complex with ACTL6A (IntAct/CORUM) [PMID 14681455, 16230350, 20971067, 21303910, 23979016, 24792115 and 5 more]; ACTR5 (IntAct/CORUM) [PMID 14681455, 16230350, 20971067, 21303910, 23979016, 24792115 and 5 more]; ACTR8 (IntAct/CORUM) [PMID 14681455, 16230350, 20971067, 21303910, 23979016, 24792115 and 5 more]; INO80 (IntAct/CORUM) [PMID 14681455, 16230350, 20971067, 21303910, 23979016, 24792115 and 5 more]; INO80B (IntAct/CORUM) [PMID 14681455, 16230350, 20971067, 21303910, 23979016, 24792115 and 5 more]; INO80C (IntAct/CORUM) [PMID 14681455, 16230350, 20971067, 21303910, 23979016, 24792115 and 5 more]; INO80D (IntAct/CORUM) [PMID 14681455, 16230350, 20971067, 21303910, 23979016, 24792115 and 5 more]; MCRS1 (IntAct/CORUM) [PMID 14681455, 16230350, 20971067, 21303910, 23979016, 24792115 and 5 more]; NFRKB (IntAct/CORUM) [PMID 14681455, 16230350, 20971067, 21303910, 23979016, 24792115 and 5 more]; RUVBL1 (IntAct/CORUM) [PMID 14681455, 16230350, 20971067, 21303910, 23979016, 24792115 and 5 more]; RUVBL2 (IntAct/CORUM) [PMID 14681455, 16230350, 20971067, 21303910, 23979016, 24792115 and 5 more]; TCF3 (CORUM) [PMID 16230350]; TFPT (IntAct) [PMID 14681455, 20971067, 21303910, 23979016, 24792115, 25016522 and 4 more]; UCHL5 (IntAct) [PMID 14681455, 20971067, 21303910, 23979016, 24792115, 25016522 and 4 more]; YY1 (IntAct) [PMID 14681455, 20971067, 21303910, 23979016, 24792115, 25016522 and 4 more].